SERTAD1 (Homo sapiens): relations recorded in MSigDB transcription factor motif sets

SERTAD1 has its expression controlled by BACH1; BACH2; EGR1; EGR2; EGR3; EGR4; ELK1; JUN; MAZ; PCBP1; SP1.